GO term: protein localization to cytoplasmic microtubule plus-end
Species: Homo sapiens
Database: Gene Ontology annotations
Description: A process in which a protein is transported to, or maintained in, a location at a cytoplasmic microtubule plus-end.
Identifier: GO:1904518
Synonyms: protein localisation in cytoplasmic microtubule plus-end; protein localisation to cytoplasmic microtubule plus-end; protein localization in cytoplasmic microtubule plus-end
Parent terms: is a protein localization to microtubule plus-end; is a protein localization to cytoplasmic microtubule
Aspect: biological process
Evidence codes: IMP mutant phenotype

Genes annotated directly (1):
- ABL1 (ABL proto-oncogene 1, non-receptor tyrosine kinase): involved in, IMP (has input CLASP2) PMID:24520051
